Organism: Homo sapiens
Source: ChEA3 tissue library, brain
Content: genes co-expressed with the factor in samples of this tissue

Co-expressed genes (300):
OR5AK1P, TBC1D21, OR4D10, MROH5, ADAM20P3, OXCT1, RP11-509M23.1, SEPTIN6, NAPSA, TCTN3, RFPL4AL1, CNTNAP3P2, SLC25A12, MTERF4, LRP5L, YBX1P9, RPS4Y2, HMGN2P31, LDHA, RP11-326E7.1, XRCC5, RP11-290L7.3, RPEP1, PROK2, USP32P1,
CFAP276, FAM180A, ACTBP14, RP11-274J7.3, DUX4L18, HSFX2, EAF2, PKMP2, BRCA1, PPIAP33, GPAM, RAB33B, TOMM20P1, FBXW4, UBE2L4, HMGN2P32, RPL18AP15, RPS4XP4, RP11-574M7.1, SLC38A1, ST7L, RP11-454H13.1, MAPRE1P1, SUB1P1, AC091654.7,
FAM197Y2, FAM86JP, MTMR9LP, DTNBP1, PSMD2, RP11-215D10.1, BCAR3, TERB1, LEO1, LRRC77P, NES, UQCC1, SETD4, CTD-2063L20.1, TANK, OR1J1, LCMT1, RP4-597J3.1, RP11-409C19.2, KATNA1, C19orf18, RPL21P107, FPGT, RPL37P2, DNAJC27,
NSD2, DBN1, RP11-435F17.1, CTSV, CLNS1A, SKP1P1, RPL36AP41, BCL2, ABITRAM, RP11-391L3.5, RMND1, EFNA2, INPP5D, PSMC2, ODC1, RP11-544O24.2, DPYSL5, PPIAP19, UQCRC2, TCL1A, LLNLR-285B5.1, GPC2, ARL6IP6, ATP8A2P3, NKX1-1,
NUP43, RPL7P44, EIF4A3, OR6R2P, MELK, LLGL1, RP13-585F24.1, AC131263.1, SNAPIN, B4GALNT4, RP11-552F3.12, SHH, TUBB3, CRB2, KNSTRN, AOC4P, PITX2, RPS26P6, AMOT, TMEM167A, TTYH3, ZNF316, TRIM28, SBK1, CTD-2575K13.6,
VANGL2, EEF2, CTA-313A17.2, CELSR2, TUBB2B, DCHS1, RGMB, IL5RA, SNRPD2P1, RPL23AP2, KMT2A, RP11-439L8.2, RPS2P5, RP11-1018J11.1, RP11-804H8.5, RGS2, NOTCH1, C1QL4, JSRP1, PTCH1, CTD-3088G3.8, PLXNA1, ILF3, TCF3, FADS2,
GDF5-AS1, ZNF329, HSD17B4, TUBB, PTPRS, MIDN, HNRNPL, ZC3H11B, LMNB2, H3P16, FTLP3, YBX1P2, ZNF891, MAGED4B, RP11-114H23.3, LHX5, PHYHIPL, PRRC2A, CH17-385C13.2, UGT1A1, H1-10, FOXJ3, PLPPR3, CACNA1H, MAZ,
SEMA5B, CACNG4, PIWIL1, PRPF3, LY6K, CNTFR, DRC3, RSPH14, NT5DC1, PZP2P, NOTCH3, HYAL2, MAGED4, RP11-777J24.1, PTMAP8, EPHB2, MMP15, KDM1A, SKA1, RP11-204C16.4, AGRN, RP11-172F4.2, MTCYBP16, SCRT2, METTL21EP,
SCNN1D, POLR2MP1, MROH7-TTC4, HMGN2P17, OR2AE1, GOLGA2P7, RBBP8, MTATP6P2, AMZ2P1, LIG1, FSCN1, MIF4GD, DOT1L, ARHGAP33, PBX2, PMF1, ATPAF2, AC092798.2, PCBP4, CELSR3, ZNF98, DPYSL3, EEF1G, COL2A1, HSPA8P11,
DPYSL4, LHX1, MLH1, RBM11P1, BCORP1, ZNF689, RNF40, ZBTB12, CCT6A, RRP8, ICAM4, MTA2, GRIN2D, CAPN8, STRN4, DDT, ZNF90P1, SCRIB, ZMIZ1, MARCKSL1, RPS26P15, RHEBL1, YBX1, EPB41, GP5,
MN1, CDC7, KDM5C, SLC7A9, CPXM1, UBA1, PLXNA3, CFAP144, NT5DC2, TAF7, ANKRD13B, RP11-576N17.3, HSPA8P9, CRMP1, HCFC1, ACTG1, OTP, FZD2, MRPL1, SH3BP4, KHSRP, RAI1, BAG6, ROBO3, CCND1,
EEF1A1P15, MYCL, KLHL33, ZNF766, PMF1-BGLAP, NEO1, RPS3AP26, GBP3, EIF4G2, VIM, RP11-286N22.8, RPL35P2, KDM6B, ARHGEF10L, RP3-521E19.3, EML1, SRSF2, PLCG1, PBX3, UQCRBP1, CCDC85C, AFAP1, RPS11P7, CHIT1, BARHL2

Transcription factor: DBX1 (developing brain homeobox 1)
